Disease: autosomal dominant limb-girdle muscular dystrophy
Species: Rattus norvegicus
Database: Alliance of Genome Resources disease annotations
Description: A limb-girdle muscular dystrophy that has material basis in autosomal dominant inheritance.
Identifier: DOID:0110273
Parent terms: is a autosomal dominant disease; is a limb-girdle muscular dystrophy
Child terms with annotated genes: rippling muscle disease 2 (1); autosomal dominant Emery-Dreifuss muscular dystrophy 2 (3); myofibrillar myopathy 3 (1); autosomal dominant limb-girdle muscular dystrophy type 2 (1); autosomal dominant limb-girdle muscular dystrophy type 1 (10); autosomal dominant limb-girdle muscular dystrophy type 3 (4)
Evidence codes: IEA electronic annotation

Associated genes (1):
- Capn3 (calpain 3): implicated via orthology, IEA based on CAPN3 (Hsa)

Further genes annotated to more specific terms (20):
- Msi1 (musashi RNA-binding protein 1)
- Dnajb2 (DnaJ heat shock protein family (Hsp40) member B2)
- Lmnb2 (lamin B2)
- Dnajb6-ps10 (DnaJ heat shock protein family (Hsp40) member B6, pseudogene 10)
- Lmna (lamin A/C)
- Msi2 (musashi RNA-binding protein 2)
- Cav3 (caveolin 3)
- Hnrnpdl (heterogeneous nuclear ribonucleoprotein D-like)
- Dnajb4 (DnaJ heat shock protein family (Hsp40) member B4)
- Dnajb3 (DnaJ heat shock protein family (Hsp40) member B3)
- Dnajb6 (DnaJ heat shock protein family (Hsp40) member B6)
- Myot (myotilin)
- Lmnb1 (lamin B1)
- Dnajb5 (DnaJ heat shock protein family (Hsp40) member B5)
- Dnajb1 (DnaJ heat shock protein family (Hsp40) member B1)
- Dnajb7 (DnaJ heat shock protein family (Hsp40) member B7)
- Dnajb13 (DnaJ heat shock protein family (Hsp40) member B13)
- Hnrnpab (heterogeneous nuclear ribonucleoprotein A/B)
- Tnpo3 (transportin 3)
- Dnajb8 (DnaJ heat shock protein family (Hsp40) member B8)
